Phenotype: Hyperammonemia
Organism: Homo sapiens
Source: Human Phenotype Ontology gene annotations
An increased concentration of ammonia in the blood.
Identifier: HP:0001987
Synonyms: High blood ammonia levels
Parent terms: is a Azotemia
Child terms with annotated genes: Episodic ammonia intoxication (4); Asymptomatic hyperammonemia (1); Acute hyperammonemia (4)

Genes with this phenotype in their diseases (85):
- AASS (aminoadipate-semialdehyde synthase): Hyperlysinemia (ORPHA:2203, frequent); Saccharopinuria (ORPHA:3124, occasional)
- ACAD9 (acyl-CoA dehydrogenase family member 9): Acyl-CoA dehydrogenase 9 deficiency (ORPHA:99901, frequent)
- ACADM (acyl-CoA dehydrogenase medium chain): Medium chain acyl-CoA dehydrogenase deficiency (ORPHA:42, frequent)
- ACADVL (acyl-CoA dehydrogenase very long chain): very long chain acyl-CoA dehydrogenase deficiency (OMIM:201475, 3/3); Very long chain acyl-CoA dehydrogenase deficiency (ORPHA:26793, very rare)
- ACAT1 (acetyl-CoA acetyltransferase 1): Beta-ketothiolase deficiency (ORPHA:134, frequent)
- ALDH18A1 (aldehyde dehydrogenase 18 family member A1): ALDH18A1-related de Barsy syndrome (OMIM:219150, 2/6)
- ALG11 (ALG11 alpha-1,2-mannosyltransferase): ALG11-congenital disorder of glycosylation (OMIM:613661, 1/2)
- ARG1 (arginase 1): Argininemia (ORPHA:90, frequent); arginase deficiency (OMIM:207800, 12/12)
- ASL (argininosuccinate lyase): Argininosuccinic aciduria (ORPHA:23, very frequent); argininosuccinic aciduria (OMIM:207900)
- ASS1 (argininosuccinate synthase 1): citrullinemia type I (OMIM:215700)
- ATP5F1A (ATP synthase F1 subunit alpha): Isolated ATP synthase deficiency (ORPHA:254913, frequent); mitochondrial complex V (ATP synthase) deficiency, nuclear type 4A (OMIM:620358, 3/3)
- ATP5F1B (ATP synthase F1 subunit beta): hypermetabolism due to uncoupled mitochondrial oxidative phosphorylation 2 (OMIM:620085, 2/2)
- ATP5F1D (ATP synthase F1 subunit delta): Isolated ATP synthase deficiency (ORPHA:254913, frequent); mitochondrial complex V (ATP synthase) deficiency, nuclear type 5 (OMIM:618120, 2/2)
- ATP5F1E (ATP synthase F1 subunit epsilon): Isolated ATP synthase deficiency (ORPHA:254913, frequent)
- ATP5MK (ATP synthase membrane subunit k): Isolated ATP synthase deficiency (ORPHA:254913, frequent)
- ATP5PO (ATP synthase peripheral stalk subunit OSCP): Isolated ATP synthase deficiency (ORPHA:254913, frequent)
- ATPAF2 (ATP synthase mitochondrial F1 complex assembly factor 2): Isolated ATP synthase deficiency (ORPHA:254913, frequent)
- BTD (biotinidase): biotinidase deficiency (OMIM:253260, 10/31); Biotinidase deficiency (ORPHA:79241, frequent)
- CA5A (carbonic anhydrase 5A): hyperammonemic encephalopathy due to carbonic anhydrase VA deficiency (OMIM:615751, 4/4)
- CAD (carbamoyl-phosphate synthetase 2, aspartate transcarbamylase, and dihydroorotase): developmental and epileptic encephalopathy, 50 (OMIM:616457, 1/1)
- CARS2 (cysteinyl-tRNA synthetase 2, mitochondrial): combined oxidative phosphorylation defect type 27 (OMIM:616672, 2/2)
- COQ4 (coenzyme Q4): neonatal encephalomyopathy-cardiomyopathy-respiratory distress syndrome (OMIM:616276, 2/2)
- COX6B1 (cytochrome c oxidase subunit 6B1): mitochondrial complex IV deficiency, nuclear type 7 (OMIM:619051, 1/1)
- CPS1 (carbamoyl-phosphate synthase 1): Carbamoyl-phosphate synthetase 1 deficiency (ORPHA:147, very frequent); carbamoyl phosphate synthetase I deficiency disease (OMIM:237300, 1/1)
- CPT1A (carnitine palmitoyltransferase 1A): carnitine palmitoyl transferase 1A deficiency (OMIM:255120)
- CPT2 (carnitine palmitoyltransferase 2): Carnitine Palmitoyltransferase II Deficiency, Infantile (OMIM:600649); carnitine palmitoyl transferase II deficiency, neonatal form (OMIM:608836); Carnitine palmitoyl transferase II deficiency, neonatal form (ORPHA:228308, occasional)
- CYC1 (cytochrome c1): mitochondrial complex III deficiency nuclear type 6 (OMIM:615453, 2/2)
- DLD (dihydrolipoamide dehydrogenase): Pyruvate dehydrogenase E3 deficiency (ORPHA:2394, occasional)
- EIF2AK3 (eukaryotic translation initiation factor 2 alpha kinase 3): Wolcott-Rallison syndrome (ORPHA:1667, occasional)
- FBXL4 (F-box and leucine rich repeat protein 4): mitochondrial DNA depletion syndrome 13 (OMIM:615471, 26/58)
- FH (fumarate hydratase): Fumaric aciduria (ORPHA:24, very rare)
- FOCAD (focadhesin): liver disease, severe congenital (OMIM:619991, 2/14)
- GLUL (glutamate-ammonia ligase): congenital brain dysgenesis due to glutamine synthetase deficiency (OMIM:610015, 1/1)
- GOT2 (glutamic-oxaloacetic transaminase 2): developmental and epileptic encephalopathy, 82 (OMIM:618721, 4/4)
- HADH (hydroxyacyl-CoA dehydrogenase): Hyperinsulinism due to short chain 3-hydroxylacyl-CoA dehydrogenase deficiency (ORPHA:71212, occasional)
- HADHA (hydroxyacyl-CoA dehydrogenase trifunctional multienzyme complex subunit alpha): mitochondrial trifunctional protein deficiency 1 (OMIM:609015, 8/15)
- HADHB (hydroxyacyl-CoA dehydrogenase trifunctional multienzyme complex subunit beta): mitochondrial trifunctional protein deficiency 2 (OMIM:620300, 2/5)
- HLCS (holocarboxylase synthetase): holocarboxylase synthetase deficiency (OMIM:253270, 1/1); Holocarboxylase synthetase deficiency (ORPHA:79242, frequent)
- HMGCL (3-hydroxy-3-methylglutaryl-CoA lyase): 3-hydroxy-3-methylglutaric aciduria (ORPHA:20, very frequent); 3-hydroxy-3-methylglutaric aciduria (OMIM:246450, 19/20)
- HSD17B10 (hydroxysteroid 17-beta dehydrogenase 10): HSD10 disease, infantile type (ORPHA:391428, occasional)
- IARS1 (isoleucyl-tRNA synthetase 1): growth retardation, intellectual developmental disorder, hypotonia, and hepatopathy (OMIM:617093, 1/1)
- IVD (isovaleryl-CoA dehydrogenase): Isovaleric acidemia (ORPHA:33, frequent)
- LRPPRC (leucine rich pentatricopeptide repeat containing): congenital lactic acidosis, Saguenay-Lac-Saint-Jean type (OMIM:220111, 1/10)
- MARS1 (methionyl-tRNA synthetase 1): severe early-onset pulmonary alveolar proteinosis due to MARS deficiency (OMIM:615486, 1/1)
- MCCC1 (methylcrotonyl-CoA carboxylase subunit 1): 3-methylcrotonyl-CoA carboxylase 1 deficiency (OMIM:210200, 1/1); 3-methylcrotonyl-CoA carboxylase deficiency (ORPHA:6, frequent)
- MCCC2 (methylcrotonyl-CoA carboxylase subunit 2): 3-methylcrotonyl-CoA carboxylase 2 deficiency (OMIM:210210, 2/5); 3-methylcrotonyl-CoA carboxylase deficiency (ORPHA:6, frequent)
- MECP2 (methyl-CpG binding protein 2): Rett syndrome (ORPHA:778, occasional)
- MMAA (metabolism of cobalamin associated A): methylmalonic aciduria, cblA type (OMIM:251100, 1/1)
- MMAB (metabolism of cobalamin associated B): methylmalonic aciduria, cblB type (OMIM:251110, 1/1)
- MMACHC (metabolism of cobalamin associated C): Methylmalonic acidemia with homocystinuria, type cblC (ORPHA:79282, occasional)
- MMADHC (metabolism of cobalamin associated D): methylmalonic acidemia cblD type (OMIM:620953, 1/1)
- MMUT (methylmalonyl-CoA mutase): Vitamin B12-unresponsive methylmalonic acidemia type mut0 (ORPHA:289916, occasional); methylmalonic aciduria due to methylmalonyl-CoA mutase deficiency (OMIM:251000, 1/1); Vitamin B12-unresponsive methylmalonic acidemia type mut- (ORPHA:79312, very frequent)
- MPV17 (mitochondrial inner membrane protein MPV17): mitochondrial DNA depletion syndrome 6 (hepatocerebral type) (OMIM:256810, 4/5)
- MRM2 (mitochondrial rRNA methyltransferase 2): mitochondrial DNA depletion syndrome 17 (OMIM:618567, 1/1)
- MRPS22 (mitochondrial ribosomal protein S22): hypotonia with lactic acidemia and hyperammonemia (OMIM:611719, 3/3)
- MT-ATP6 (mitochondrially encoded ATP synthase 6): Isolated ATP synthase deficiency (ORPHA:254913, frequent)
- MT-ATP8 (mitochondrially encoded ATP synthase 8): Isolated ATP synthase deficiency (ORPHA:254913, frequent)
- MTO1 (mitochondrial tRNA translation optimization 1): mitochondrial hypertrophic cardiomyopathy with lactic acidosis due to MTO1 deficiency (OMIM:614702, 1/3)
- NAGS (N-acetylglutamate synthase): hyperammonemia due to N-acetylglutamate synthase deficiency (OMIM:237310, 3/3); Hyperammonemia due to N-acetylglutamate synthase deficiency (ORPHA:927, very frequent)
- NBAS (NBAS subunit of NRZ tethering complex): infantile liver failure syndrome 2 (OMIM:616483)
- NDUFA6 (NADH:ubiquinone oxidoreductase subunit A6): mitochondrial complex I deficiency, nuclear type 33 (OMIM:618253, 1/4)
- NR1H4 (nuclear receptor subfamily 1 group H member 4): cholestasis, progressive familial intrahepatic, 5 (OMIM:617049, 3/4)
- OTC (ornithine transcarbamylase): ornithine carbamoyltransferase deficiency (OMIM:311250, 54/54); Ornithine transcarbamylase deficiency (ORPHA:664, very frequent)
- PCCA (propionyl-CoA carboxylase subunit alpha): Propionic acidemia (ORPHA:35, very frequent); propionic acidemia (OMIM:606054)
- PCCB (propionyl-CoA carboxylase subunit beta): Propionic acidemia (ORPHA:35, very frequent); propionic acidemia (OMIM:606054)
- PCK1 (phosphoenolpyruvate carboxykinase 1): Phosphoenolpyruvate carboxykinase deficiency (ORPHA:2880, very rare)
- PCK2 (phosphoenolpyruvate carboxykinase 2, mitochondrial): Phosphoenolpyruvate carboxykinase deficiency (ORPHA:2880, very rare)
- PDHB (pyruvate dehydrogenase E1 subunit beta): pyruvate dehydrogenase E1-beta deficiency (OMIM:614111)
- RINT1 (RAD50 interactor 1): infantile liver failure syndrome 3 (OMIM:618641)
- RRAGC (Ras related GTP binding C): Long-Olsen-Distelmaier syndrome (OMIM:620609, 1/3)
- SC5D (sterol-C5-desaturase): lathosterolosis (OMIM:607330, 1/1)
- SERAC1 (serine active site containing 1): 3-methylglutaconic aciduria with deafness, encephalopathy, and Leigh-like syndrome (OMIM:614739); MEGDEL syndrome (ORPHA:352328, occasional)
- SLC22A5 (solute carrier family 22 member 5): systemic primary carnitine deficiency disease (OMIM:212140)
- SLC25A13 (solute carrier family 25 member 13): citrullinemia, type II, adult-onset (OMIM:603471, 14/19); Neonatal intrahepatic cholestasis due to citrin deficiency (ORPHA:247598, frequent)
- SLC25A15 (solute carrier family 25 member 15): Hyperornithinemia-hyperammonemia-homocitrullinuria syndrome (ORPHA:415, very frequent); ornithine translocase deficiency (OMIM:238970, 2/2)
- SLC25A20 (solute carrier family 25 member 20): Carnitine-acylcarnitine translocase deficiency (ORPHA:159, very frequent); carnitine-acylcarnitine translocase deficiency (OMIM:212138)
- SLC25A36 (solute carrier family 25 member 36): hyperinsulinemic hypoglycemia, familial, 8 (OMIM:620211, 3/3)
- SLC25A42 (solute carrier family 25 member 42): metabolic crises, recurrent, with variable encephalomyopathic features and neurologic regression (OMIM:618416, very rare)
- SLC7A7 (solute carrier family 7 member 7): lysinuric protein intolerance (OMIM:222700); Lysinuric protein intolerance (ORPHA:470, frequent)
- TANGO2 (transport and golgi organization 2 homolog): Recurrent metabolic encephalomyopathic crises-rhabdomyolysis-cardiac arrhythmia-intellectual disability syndrome (ORPHA:480864, frequent); recurrent metabolic encephalomyopathic crises-rhabdomyolysis-cardiac arrhythmia-intellectual disability syndrome (OMIM:616878, 9/11)
- TMEM70 (transmembrane protein 70): TMEM70-related mitochondrial encephalo-cardio-myopathy (ORPHA:1194, very frequent); mitochondrial complex V (ATP synthase) deficiency, nuclear type 2 (OMIM:614052)
- TSFM (Ts translation elongation factor, mitochondrial): fatal mitochondrial disease due to combined oxidative phosphorylation defect type 3 (OMIM:610505, 1/2)
- TUFM (Tu translation elongation factor, mitochondrial): combined oxidative phosphorylation defect type 4 (OMIM:610678)
- UQCRC2 (ubiquinol-cytochrome c reductase core protein 2): mitochondrial complex III deficiency nuclear type 5 (OMIM:615160, 3/3)
- UQCRH (ubiquinol-cytochrome c reductase hinge protein): mitochondrial complex III deficiency, nuclear type 11 (OMIM:620137, 2/2)

Genes in whose patients this phenotype was looked for and not seen (1):
- DNM1L (dynamin 1L): encephalopathy, lethal, due to defective mitochondrial peroxisomal fission 1 (OMIM:614388, 0/1)

Further genes annotated to more specific terms (1):
GLUD1
